microRNA set: Grip1
Species: Mus musculus
Database: miEAA, TransmiR Transcription factors precursor

microRNAs (9):
mmu-mir-186, mmu-mir-1960, mmu-mir-33, mmu-mir-6236, mmu-mir-6376, mmu-mir-6539, mmu-mir-6963, mmu-mir-6972, mmu-mir-7019
